# TRIP11

Organism: Homo sapiens
Source: miEAA, miRTarBase mature

microRNAs (33):
hsa-miR-1224-3p, hsa-miR-124-3p, hsa-miR-125a-3p, hsa-miR-148a-5p, hsa-miR-150-5p, hsa-miR-186-3p, hsa-miR-203b-3p, hsa-miR-214-5p, hsa-miR-3161, hsa-miR-3620-3p, hsa-miR-378a-5p, hsa-miR-3909, hsa-miR-3934-5p, hsa-miR-4421, hsa-miR-4509, hsa-miR-4635, hsa-miR-4639-3p, hsa-miR-4680-5p, hsa-miR-4744, hsa-miR-520f-5p, hsa-miR-5699-3p, hsa-miR-599, hsa-miR-640, hsa-miR-6507-3p, hsa-miR-6735-3p,
hsa-miR-6784-3p, hsa-miR-6790-3p, hsa-miR-6821-3p, hsa-miR-6852-3p, hsa-miR-6862-3p, hsa-miR-6865-3p, hsa-miR-7158-3p, hsa-miR-764
